Organism: Homo sapiens
Source: miEAA, NPInter precursor

microRNAs (2):
- hsa-mir-181c
- hsa-mir-181d

microRNA set: CTD-2544L4.1
